Organism: Macaca mulatta
Source: Gene Ontology annotations
Aspect: biological process
Evidence codes: IBA biological aspect of ancestor; IEA electronic annotation

Genes annotated directly (2):
- AP3S1 (adaptor related protein complex 3 subunit sigma 1): involved in, IEA
- AP3S2 (adaptor related protein complex 3 subunit sigma 2): involved in, IEA

Genes annotated directly: involved in, IBA (10):
VTI1A, AP1M1, AP2M1, AP3B1, AP3B2, AP3D1, AP3M2, AP1M2, AP3M1, VTI1B

Further genes annotated to more specific terms (12):
RBSN, AP1G1, EHD3, AP4M1, IGF2R, GAK, SORT1, LAPTM5, M6PR, CCDC91, CLN3, ANKFY1

GO term: Golgi to vacuole transport
The directed movement of substances from the Golgi to the vacuole.
Identifier: GO:0006896
Synonyms: Golgi to vacuole vesicle-mediated transport
Parent terms: is a post-Golgi vesicle-mediated transport; is a vacuolar transport
Child terms with annotated genes: Golgi to lysosome transport (12)
